regulation of blood vessel branching
Homo sapiens, miEAA, miRPathDB GO Biological process mature

microRNAs (2):
hsa-miR-762, hsa-miR-185-3p
